Organism: Rattus norvegicus
Source: Rat Genome Database disease ontology annotations
Evidence codes: ISO sequence orthology

Genes annotated directly (2):
- Mre11 (MRE11 double strand break repair nuclease): ISO from ClinVar
- Tbx3 (T-box transcription factor 3): ISO from ClinVar

Disease: eccrine porocarcinoma
A rare malignant neoplasm of the sweat glands. It most often develops as a form of degenerative progression from a benign ECCRINE POROMA.
Identifier: DOID:7566
Synonyms: eccrine porocarcinoma of skin; Eccrine Porocarcinomas; Malignant Eccrine Poroma; Malignant Eccrine Poromas; porocarcinoma
Parent terms: is a adenocarcinoma; is a eccrine sweat gland cancer
